# positive regulation of behavior (GO:0048520)

Organism: Caenorhabditis elegans
Source: WormEnrichr library GO Biological Process AutoRIF
Set type: genes linked to the term through PubMed papers that mention both

Genes (31):
- hsp-4 (Endoplasmic reticulum chaperone BiP homolog;Heat shock 70 kDa protein D)
- elt-2 (Transcription factor elt-2)
- med-1 (GATA-type domain-containing protein)
- gcy-7 (Guanylate cyclase;Receptor-type guanylate cyclase gcy-7)
- hsp-6 (Heat shock protein hsp-6)
- pop-1 (Protein pop-1)
- end-3 (GATA-type domain-containing protein)
- gcy-6 (Receptor-type guanylate cyclase gcy-6)
- unc-37 (Transcription factor unc-37)
- ceh-36 (Homeobox protein ceh-36)
- elt-7 (Transcription factor elt-7)
- clec-151 (C-type lectin domain-containing protein)
- gbb-1 (G-protein coupled receptors family 3 profile domain-containing protein;Gamma-aminobutyric acid type B receptor subunit 1)
- nlp-29 (QWGYGGY-amide)
- pal-1 (Homeobox protein pal-1)
- C54G4.4 (Sushi, von Willebrand factor type A, EGF and pentraxin domain-containing protein 1)
- lin-49 (Protein lin-49)
- skn-1 (BZIP domain-containing protein;Protein skinhead-1)
- che-1 (C2H2-type domain-containing protein;Transcription factor che-1)
- lim-6 (LIM/homeobox protein lim-6)
- clec-29 (C-type lectin domain-containing protein)
- mec-3 (Mechanosensory protein 3)
- end-1 (GATA-type domain-containing protein)
- gar-2 (G-protein coupled receptors family 1 profile domain-containing protein;Muscarinic acetylcholine receptor gar-2)
- dop-3 (Dopamine receptor 3)
- clec-34 (C-type lectin domain-containing protein)
- snet-1 (Protein snet-1)
- osm-6 (Intraflagellar transport protein 52 C-terminal domain-containing protein)
- gcy-5 (Receptor-type guanylate cyclase gcy-5)
- unc-53 (Adapter protein unc-53;Calponin-homology (CH) domain-containing protein)
- cog-1 (Homeobox domain-containing protein)
